# GCR2 (Gcr2p)

Organism: Saccharomyces cerevisiae
Source: ChIP-Atlas target genes
Method: ChIP-seq peaks within 1 kb of the transcription start site, averaged over public experiments; at most 1,000 genes are listed

Genes ranked by mean peak score (132):
YPR158W-A, YOR142W-A, YOL103W-A, YMR051C, YML045W-A, YGR161C-C, YGR038C-A, YER159C-A, YDR316W-A, YDR098C-A, YBR012W-A, YGR161C-D, YBR012W-B, YLR256W-A, YMR050C, YER160C, YGR038C-B, YDR098C-B, YOR142W-B, YPR158C-C, YML040W, YLR227W-A, YJR026W, YDR261C-D, YPL257W-A,
YLR157C-A, YER137C-A, YDR365W-A, YDR261C-C, YHR214C-C, YHR214C-B, YPR158W-B, YML045W, YDR316W-B, YGR027W-A, YPR137C-B, YJR028W, YLR227W-B, YDR365W-B, YPR137C-A, YAR010C, YPL257W-B, YLR157C-B, YJR027W, YER138C, YOL103W-B, YML039W, YNL054W-A, NDJ1, YJR029W,
YGR027W-B, YER138W-A, ESF1, YDR262W, YLR159C-A, YLR157C-C, YLR156C-A, YLR154C-H, YLR162W, RRT15, VPS71, YLR161W, YLR159W, YLR156W, YPR158C-D, YLR035C-A, GCD6, YAR009C, FBA1, PGK1, ADP1, TDH3, GPM1, CDC19, ENO2,
ENO1, YLR410W-B, YLR410W-A, YGR161W-B, YFL002W-A, YCL019W, YDR034C-D, YDR034C-C, YGR161W-A, YFL002W-B, YHR173C, YDR210W-B, YCL020W, YDR261W-A, YDR261W-B, YOR192C-B, TPI1, PDC1, YNL284C-B, YNL284C-A, YMR206W, PFK2, TDH2, YNL054W-B, POR1,
YOR192C-A, PEX27, ADH1, BMH1, YBR196C-B, YBR196C-A, PGI1, YDR210W-A, MAM3, GPD2, GPD1, YIL055C, YIL054W, GPP1, YJL052C-A, TDH1, YGR240C-A, PFK1, GCR1, YPR203W, YHR218W, YHL049C, YFL065C, YER189W, YBL111C,
YFL067W, YFL066C, YFL068W, YER190C-B, YPR204W, YHR219W, YHL050C
